Barth syndrome ORPHA:111
Homo sapiens, Enrichr library Orphanet Augmented 2021

Set type: genes associated with a disease
Resource: http://www.orphadata.org/

Genes (101):
ARRDC1, FAM229A, GLI4, CRTC2, PAXX, FAM193B, USP21, MUS81, ATG16L2, RASSF1, UCKL1, HEXD, PNKP, IRF3, CHKB, STX10, PPP1R35, CCDC61, STK11IP, USP20, CORO7, SHKBP1, IDUA, SDR39U1, CYBC1,
PIDD1, AP000347, ARAF, MAN2C1, RHOT2, TRAPPC14, CLDN15, PCED1A, WASHC1, NDOR1, STARD3, YJU2B, SPSB3, CXXC1, ATP13A1, CLASRP, INTS15, AC093838, ZBTB48, ULK3, ARHGAP45, DXO, SELENOO, LMF2, ZNF276,
EML3, LIME1, GRK2, PGGHG, TYK2, ZNF524, RNPEPL1, ABCA7, WASH6P, SIPA1, DENND4B, PRR14, TUBGCP6, TRABD, TP53I13, CCDC22, ARHGEF1, ZNF692, TEPSIN, TMEM259, SLC75A1, TOR2A, ADCK5, MIIP, WASH3P,
CPT1B, TMEM175, ANAPC2, CSK, DNAJC4, FBXL6, IKBKG, POLM, TAFAZZIN, RAB24, HDAC10, ENGASE, AGER, ARHGAP4, WASH7P, WASH2P, ARSA, TOP3B, SAP25, LRCH4, DCAF15, TMEM86B, FO538757, RNF166, PNPLA2,
RGS14
